# Valsartan Action Pathway

Organism: Mus musculus
Source: SMPDB, Enrichment Map gene sets
Note: members projected from human orthologs

Genes (6):
- Ace (angiotensin I converting enzyme)
- Gnaq (guanine nucleotide binding protein, alpha q polypeptide)
- Agtr1a (angiotensin II receptor, type 1a)
- Agt (angiotensinogen)
- Gnb1 (guanine nucleotide binding protein (G protein), beta 1)
- Gng2 (guanine nucleotide binding protein (G protein), gamma 2)

Identifier: SMP0000165
